Organism: Homo sapiens
Source: miEAA, TransmiR Transcription factors precursor

microRNAs (3):
- hsa-mir-424
- hsa-mir-503
- hsa-mir-34a

microRNA set: SIRT1
